GO term: negative regulation of innate immune response
Species: Arabidopsis thaliana
Database: Gene Ontology annotations
Description: Any process that stops, prevents, or reduces the frequency, rate or extent of the innate immune response.
Identifier: GO:0045824
Synonyms: down regulation of innate immune response; down-regulation of innate immune response; downregulation of innate immune response
Parent terms: is a negative regulation of response to biotic stimulus; is a negative regulation of defense response; is a negative regulation of response to external stimulus; is a regulation of innate immune response; is a negative regulation of immune response
Regulates: negatively regulates innate immune response
Child terms with annotated genes: negative regulation of plant-type hypersensitive response (10)
Aspect: biological process
Evidence codes: IBA biological aspect of ancestor; IDA direct assay; IGI genetic interaction; IMP mutant phenotype

Genes annotated directly (14):
- AGF2 (AT-hook protein of GA feedback 2): involved in, IMP PMID:20738724
- AHL19 (AT-hook motif nuclear-localized protein 19): involved in, IMP PMID:20738724
- AHL20 (AT-hook motif nuclear-localized protein 20): involved in, IMP PMID:20738724
- AT3G21650 (Protein phosphatase 2A regulatory B subunit family protein): involved in, IDA PMID:25085430
- BEE2 (BR enhanced expression 2): acts upstream of or within, IMP PMID:24443525
- CIB1 (cryptochrome-interacting basic-helix-loop-helix 1): acts upstream of or within, IMP PMID:24443525
- CLC-D (chloride channel D): acts upstream of or within, IMP PMID:24449384
- ESC (Putative AT-hook DNA-binding family protein): involved in, IMP PMID:20738724
- HBI1 (basic helix-loop-helix (bHLH) DNA-binding superfamily protein): acts upstream of or within, IMP PMID:24443525; IMP PMID:24550223
- LIF2 (RNA-binding (RRM/RBD/RNP motifs) family protein): involved in, IMP PMID:24914891
- PAPS1 (poly(A) polymerase 1): acts upstream of or within, IMP PMID:23918356
- RAP2.7 (uncharacterized protein): acts upstream of or within, IGI with TOE2 PMID:32807500 | involved in, IBA
- SCD1 (stomatal cytokinesis defective / SCD1 protein (SCD1)): involved in, IMP PMID:20472560
- TOE2 (target of early activation tagged (EAT) 2): acts upstream of or within, IGI with RAP2.7 PMID:32807500

Further genes annotated to more specific terms (10):
BPA1, RIN4, AT4G17720, AT1G64460, MKP2, GILP, FZL, RIN13, GRL, AT1G67950
